resistance to chemicals: decreased (1,1'-azobis(N,N-dimethylformamide) | aluminium(3+)) (part 2 of 2)
Saccharomyces cerevisiae S288C, Saccharomyces Genome Database phenotype annotations

Parent terms: is a resistance to chemicals: decreased

Genes whose perturbation gives this phenotype, continued:
- PHO85: null, homozygous diploid, systematic mutation set PMID:23832094
- PIG1: null, homozygous diploid, systematic mutation set PMID:23832094
- PMP3: null, homozygous diploid, systematic mutation set PMID:23832094
- PMT2: null, homozygous diploid, systematic mutation set PMID:23832094
- PNS1: null, homozygous diploid, systematic mutation set PMID:23832094
- POA1: null, homozygous diploid, systematic mutation set PMID:23832094
- POL32: null, homozygous diploid, systematic mutation set PMID:23832094
- POP2: null, homozygous diploid, systematic mutation set PMID:23832094
- POR1: null, homozygous diploid, systematic mutation set PMID:23832094
- POS5: null, homozygous diploid, systematic mutation set PMID:23832094
- POT1: null, homozygous diploid, systematic mutation set PMID:23832094
- PPM1: null, homozygous diploid, systematic mutation set PMID:23832094
- PRM3: null, homozygous diploid, systematic mutation set PMID:23832094
- PRM8: null, homozygous diploid, systematic mutation set PMID:23832094
- PRO1: null, homozygous diploid, systematic mutation set PMID:23832094
- PRX1: null, homozygous diploid, systematic mutation set PMID:23832094
- PTC1: null, homozygous diploid, systematic mutation set PMID:23832094
- PTK2: null, homozygous diploid, systematic mutation set PMID:23832094
- QCR6: null, homozygous diploid, systematic mutation set PMID:23832094
- RAD1: null, homozygous diploid, systematic mutation set PMID:23832094
- RAD26: null, homozygous diploid, systematic mutation set PMID:23832094
- RAD54: null, homozygous diploid, systematic mutation set PMID:23832094
- RAD7: null, homozygous diploid, systematic mutation set PMID:23832094
- RAV1: null, homozygous diploid, systematic mutation set PMID:23832094
- RAV2: null, homozygous diploid, systematic mutation set PMID:23832094
- RBD2: null, homozygous diploid, systematic mutation set PMID:23832094
- REG2: null, homozygous diploid, systematic mutation set PMID:23832094
- RGL1: null, homozygous diploid, systematic mutation set PMID:23832094
- RGP1: null, homozygous diploid, systematic mutation set PMID:23832094
- RIM21: null, homozygous diploid, systematic mutation set PMID:23832094
- RLM1: null, homozygous diploid, systematic mutation set PMID:23832094
- RMD6: null, homozygous diploid, systematic mutation set PMID:23832094
- RMI1: null, homozygous diploid, systematic mutation set PMID:23832094
- RMR1: null, homozygous diploid, systematic mutation set PMID:23832094
- ROM2: null, homozygous diploid, systematic mutation set PMID:23832094
- RPA12 (DNA-directed RNA polymerase I core subunit RPA12): null, homozygous diploid, systematic mutation set PMID:23832094
- RPE1: null, homozygous diploid, systematic mutation set PMID:23832094
- RPL15B: null, homozygous diploid, systematic mutation set PMID:23832094
- RPL1A: null, homozygous diploid, systematic mutation set PMID:23832094
- RPL33B: null, homozygous diploid, systematic mutation set PMID:23832094
- RPL37B (60S ribosomal protein eL37 RPL37B): null, homozygous diploid, systematic mutation set PMID:23832094
- RPL40A: null, homozygous diploid, systematic mutation set PMID:23832094
- RPL43B: null, homozygous diploid, systematic mutation set PMID:23832094
- RPL7B: null, homozygous diploid, systematic mutation set PMID:23832094
- RPP1A: null, homozygous diploid, systematic mutation set PMID:23832094
- RPP1B: null, homozygous diploid, systematic mutation set PMID:23832094
- RPS14A: null, homozygous diploid, systematic mutation set PMID:23832094
- RPS18A: null, homozygous diploid, systematic mutation set PMID:23832094
- RPS21B: null, homozygous diploid, systematic mutation set PMID:23832094
- RPS23B: null, homozygous diploid, systematic mutation set PMID:23832094
- RPS28A: null, homozygous diploid, systematic mutation set PMID:23832094
- RPS28B: null, homozygous diploid, systematic mutation set PMID:23832094
- RPS30B: null, homozygous diploid, systematic mutation set PMID:23832094
- RQC2: null, homozygous diploid, systematic mutation set PMID:23832094
- RRD1: null, homozygous diploid, systematic mutation set PMID:23832094
- RRF1: null, homozygous diploid, systematic mutation set PMID:23832094
- RRG1: null, homozygous diploid, systematic mutation set PMID:23832094
- RSA1: null, homozygous diploid, systematic mutation set PMID:23832094
- RSR1: null, homozygous diploid, systematic mutation set PMID:23832094
- RTF1 (RNA polymerase-associated protein): null, homozygous diploid, systematic mutation set PMID:23832094
- RTT103: null, homozygous diploid, systematic mutation set PMID:23832094
- RTT109: null, homozygous diploid, systematic mutation set PMID:23832094
- SAC1: null, homozygous diploid, systematic mutation set PMID:23832094
- SAC7: null, homozygous diploid, systematic mutation set PMID:23832094
- SAG1: null, homozygous diploid, systematic mutation set PMID:23832094
- SAM3 (bifunctional polyamine/amino acid permease SAM3): null, homozygous diploid, systematic mutation set PMID:23832094
- SAM4: null, homozygous diploid, systematic mutation set PMID:23832094
- SAP4: null, homozygous diploid, systematic mutation set PMID:23832094
- SCO1: null, homozygous diploid, systematic mutation set PMID:23832094
- SCW11: null, homozygous diploid, systematic mutation set PMID:23832094
- SCW4: null, homozygous diploid, systematic mutation set PMID:23832094
- SDC1 (Sdc1p): null, homozygous diploid, systematic mutation set PMID:23832094
- SEC22 (SNAP receptor SEC22): null, homozygous diploid, systematic mutation set PMID:23832094
- SEC66: null, homozygous diploid, systematic mutation set PMID:23832094
- SET5 (S-adenosylmethionine-dependent methyltransferase): null, homozygous diploid, systematic mutation set PMID:23832094
- SEY1: null, homozygous diploid, systematic mutation set PMID:23832094
- SGA1: null, homozygous diploid, systematic mutation set PMID:23832094
- SHS1: null, homozygous diploid, systematic mutation set PMID:23832094
- SIC1: null, homozygous diploid, systematic mutation set PMID:23832094
- SIM1 (putative glucosidase SIM1): null, homozygous diploid, systematic mutation set PMID:23832094
- SIN4: null, homozygous diploid, systematic mutation set PMID:23832094
- SLM1: null, homozygous diploid, systematic mutation set PMID:23832094
- SLS1 (Sls1p): null, homozygous diploid, systematic mutation set PMID:23832094
- SLX5: null, homozygous diploid, systematic mutation set PMID:23832094
- SMI1: null, homozygous diploid, systematic mutation set PMID:23832094
- SMY2: null, homozygous diploid, systematic mutation set PMID:23832094
- SNF1: null, homozygous diploid, systematic mutation set PMID:23832094
- SPR1: null, homozygous diploid, systematic mutation set PMID:23832094
- SPT3: null, homozygous diploid, systematic mutation set PMID:23832094
- SRB8: null, homozygous diploid, systematic mutation set PMID:23832094
- SRL1: null, homozygous diploid, systematic mutation set PMID:23832094
- SRL2: null, homozygous diploid, systematic mutation set PMID:23832094
- SRL3: null, homozygous diploid, systematic mutation set PMID:23832094
- SRL4: null, homozygous diploid, systematic mutation set PMID:23832094
- SRN2: null, homozygous diploid, systematic mutation set PMID:23832094
- SRO9: null, homozygous diploid, systematic mutation set PMID:23832094
- SSN8: null, homozygous diploid, systematic mutation set PMID:23832094
- STM1: null, homozygous diploid, systematic mutation set PMID:23832094
- STO1: null, homozygous diploid, systematic mutation set PMID:23832094
- STP1: null, homozygous diploid, systematic mutation set PMID:23832094
- SUC2 (beta-fructofuranosidase SUC2): null, homozygous diploid, systematic mutation set PMID:23832094
- SUM1: null, homozygous diploid, systematic mutation set PMID:23832094
- SUR1: null, homozygous diploid, systematic mutation set PMID:23832094
- SUR2: null, homozygous diploid, systematic mutation set PMID:23832094
- SVL3 (Svl3p): null, homozygous diploid, systematic mutation set PMID:23832094
- SWA2 (auxilin-like protein SWA2): null, homozygous diploid, systematic mutation set PMID:23832094
- SWI3: null, homozygous diploid, systematic mutation set PMID:23832094
- SWI6: null, homozygous diploid, systematic mutation set PMID:23832094
- SWP82: null, homozygous diploid, systematic mutation set PMID:23832094
- SWR1: null, homozygous diploid, systematic mutation set PMID:23832094
- SWS2: null, homozygous diploid, systematic mutation set PMID:23832094
- SYC1: null, homozygous diploid, systematic mutation set PMID:23832094
- SYS1: null, homozygous diploid, systematic mutation set PMID:23832094
- TEP1: null, homozygous diploid, systematic mutation set PMID:23832094
- TES1: null, homozygous diploid, systematic mutation set PMID:23832094
- THI7: null, homozygous diploid, systematic mutation set PMID:23832094
- THI72: null, homozygous diploid, systematic mutation set PMID:23832094
- THO2: null, homozygous diploid, systematic mutation set PMID:23832094
- TIR3: null, homozygous diploid, systematic mutation set PMID:23832094
- TMA17: null, homozygous diploid, systematic mutation set PMID:23832094
- TMA22: null, homozygous diploid, systematic mutation set PMID:23832094
- TOP3: null, homozygous diploid, systematic mutation set PMID:23832094
- TPK2: null, homozygous diploid, systematic mutation set PMID:23832094
- TPO1: null, homozygous diploid, systematic mutation set PMID:23832094
- TPS2: null, homozygous diploid, systematic mutation set PMID:23832094
- TRF5: null, homozygous diploid, systematic mutation set PMID:23832094
- TRM1 (tRNA (guanine26-N2)-dimethyltransferase): null, homozygous diploid, systematic mutation set PMID:23832094
- TRS65: null, homozygous diploid, systematic mutation set PMID:23832094
- TUF1: null, homozygous diploid, systematic mutation set PMID:23832094
- TYW1: null, homozygous diploid, systematic mutation set PMID:23832094
- UBP15: null, homozygous diploid, systematic mutation set PMID:23832094
- ULA1: null, homozygous diploid, systematic mutation set PMID:23832094
- ULS1 (translocase ULS1): null, homozygous diploid, systematic mutation set PMID:23832094
- UPA1: null, homozygous diploid, systematic mutation set PMID:23832094
- UPA2: null, homozygous diploid, systematic mutation set PMID:23832094
- UTR1 (NADH/NAD(+) kinase): null, homozygous diploid, systematic mutation set PMID:23832094
- VAM3: null, homozygous diploid, systematic mutation set PMID:23832094
- VAM6 (Vam6p): null, homozygous diploid, systematic mutation set PMID:23832094
- VAM7 (Vam7p): null, homozygous diploid, systematic mutation set PMID:23832094
- VHS2: null, homozygous diploid, systematic mutation set PMID:23832094
- VMA3: null, homozygous diploid, systematic mutation set PMID:23832094
- VMA8 (H(+)-transporting V1 sector ATPase subunit D): null, homozygous diploid, systematic mutation set PMID:23832094
- VMS1: null, homozygous diploid, systematic mutation set PMID:23832094
- VPR1: null, homozygous diploid, systematic mutation set PMID:23832094
- VPS13: null, homozygous diploid, systematic mutation set PMID:23832094
- VPS29: null, homozygous diploid, systematic mutation set PMID:23832094
- VPS30: null, homozygous diploid, systematic mutation set PMID:23832094
- VPS41: null, homozygous diploid, systematic mutation set PMID:23832094
- VPS45: null, homozygous diploid, systematic mutation set PMID:23832094
- VPS5 (sorting nexin 1): null, homozygous diploid, systematic mutation set PMID:23832094
- VPS51: null, homozygous diploid, systematic mutation set PMID:23832094
- VPS52: null, homozygous diploid, systematic mutation set PMID:23832094
- VPS55: null, homozygous diploid, systematic mutation set PMID:23832094
- VPS61: null, homozygous diploid, systematic mutation set PMID:23832094
- VPS9: null, homozygous diploid, systematic mutation set PMID:23832094
- VTA1: null, homozygous diploid, systematic mutation set PMID:23832094
- XBP1: null, homozygous diploid, systematic mutation set PMID:23832094
- XRS2: null, homozygous diploid, systematic mutation set PMID:23832094
- YAR1: null, homozygous diploid, systematic mutation set PMID:23832094
- YBL055C: null, homozygous diploid, systematic mutation set PMID:23832094
- YBL083C: null, homozygous diploid, systematic mutation set PMID:23832094
- YBL096C: null, homozygous diploid, systematic mutation set PMID:23832094
- YBR013C: null, homozygous diploid, systematic mutation set PMID:23832094
- YBR027C: null, homozygous diploid, systematic mutation set PMID:23832094
- YBR032W: null, homozygous diploid, systematic mutation set PMID:23832094
- YBR051W: null, homozygous diploid, systematic mutation set PMID:23832094
- YBR113W: null, homozygous diploid, systematic mutation set PMID:23832094
- YBR134W: null, homozygous diploid, systematic mutation set PMID:23832094
- YBR137W: null, homozygous diploid, systematic mutation set PMID:23832094
- YBR144C: null, homozygous diploid, systematic mutation set PMID:23832094
- YDC1: null, homozygous diploid, systematic mutation set PMID:23832094
- YDL026W: null, homozygous diploid, systematic mutation set PMID:23832094
- YDL041W: null, homozygous diploid, systematic mutation set PMID:23832094
- YDR094W: null, homozygous diploid, systematic mutation set PMID:23832094
- YDR114C: null, homozygous diploid, systematic mutation set PMID:23832094
- YDR290W: null, homozygous diploid, systematic mutation set PMID:23832094
- YDR426C: null, homozygous diploid, systematic mutation set PMID:23832094
- YDR433W: null, homozygous diploid, systematic mutation set PMID:23832094
- YEF1: null, homozygous diploid, systematic mutation set PMID:23832094
- YER076C: null, homozygous diploid, systematic mutation set PMID:23832094
- YFH7: null, homozygous diploid, systematic mutation set PMID:23832094
- YGL039W: null, homozygous diploid, systematic mutation set PMID:23832094
- YGL072C: null, homozygous diploid, systematic mutation set PMID:23832094
- YGL114W: null, homozygous diploid, systematic mutation set PMID:23832094
- YGL138C: null, homozygous diploid, systematic mutation set PMID:23832094
- YGL218W: null, homozygous diploid, systematic mutation set PMID:23832094
- YGR153W: null, homozygous diploid, systematic mutation set PMID:23832094
- YGR219W: null, homozygous diploid, systematic mutation set PMID:23832094
- YGR290W: null, homozygous diploid, systematic mutation set PMID:23832094
- YHP1: null, homozygous diploid, systematic mutation set PMID:23832094
- YHR078W: null, homozygous diploid, systematic mutation set PMID:23832094
- YIG1: null, homozygous diploid, systematic mutation set PMID:23832094
- YIL100W: null, homozygous diploid, systematic mutation set PMID:23832094
- YIL102C: null, homozygous diploid, systematic mutation set PMID:23832094
- YIL163C: null, homozygous diploid, systematic mutation set PMID:23832094
- YIL165C (uncharacterized protein): null, homozygous diploid, systematic mutation set PMID:23832094
- YIM2: null, homozygous diploid, systematic mutation set PMID:23832094
- YIP5: null, homozygous diploid, systematic mutation set PMID:23832094
- YJL007C: null, homozygous diploid, systematic mutation set PMID:23832094
- YJL022W: null, homozygous diploid, systematic mutation set PMID:23832094
- YJL027C: null, homozygous diploid, systematic mutation set PMID:23832094
- YJL028W: null, homozygous diploid, systematic mutation set PMID:23832094
- YJL120W: null, homozygous diploid, systematic mutation set PMID:23832094
- YJR015W: null, homozygous diploid, systematic mutation set PMID:23832094
- YJR018W: null, homozygous diploid, systematic mutation set PMID:23832094
- YJR020W: null, homozygous diploid, systematic mutation set PMID:23832094
- YJR026W: null, homozygous diploid, systematic mutation set PMID:23832094
- YJR037W: null, homozygous diploid, systematic mutation set PMID:23832094
- YJR038C: null, homozygous diploid, systematic mutation set PMID:23832094
- YJR056C: null, homozygous diploid, systematic mutation set PMID:23832094
- YKL033W-A: null, homozygous diploid, systematic mutation set PMID:23832094
- YLR152C: null, homozygous diploid, systematic mutation set PMID:23832094
- YLR217W: null, homozygous diploid, systematic mutation set PMID:23832094
- YLR235C: null, homozygous diploid, systematic mutation set PMID:23832094
- YLR269C: null, homozygous diploid, systematic mutation set PMID:23832094
- YLR280C: null, homozygous diploid, systematic mutation set PMID:23832094
- YLR358C (uncharacterized protein): null, homozygous diploid, systematic mutation set PMID:23832094
- YML057C-A: null, homozygous diploid, systematic mutation set PMID:23832094
- YML101C-A: null, homozygous diploid, systematic mutation set PMID:23832094
- YNL057W: null, homozygous diploid, systematic mutation set PMID:23832094
- YNL058C: null, homozygous diploid, systematic mutation set PMID:23832094
- YNL120C: null, homozygous diploid, systematic mutation set PMID:23832094
- YNL143C: null, homozygous diploid, systematic mutation set PMID:23832094
- YOR105W: null, homozygous diploid, systematic mutation set PMID:23832094
- YOR139C: null, homozygous diploid, systematic mutation set PMID:23832094
- YOR186W: null, homozygous diploid, systematic mutation set PMID:23832094
- YOR309C: null, homozygous diploid, systematic mutation set PMID:23832094
- YPK1 (serine/threonine protein kinase YPK1): null, homozygous diploid, systematic mutation set PMID:23832094
- YPL025C: null, homozygous diploid, systematic mutation set PMID:23832094
- YPL035C: null, homozygous diploid, systematic mutation set PMID:23832094
- YPL068C: null, homozygous diploid, systematic mutation set PMID:23832094
- YPL077C: null, homozygous diploid, systematic mutation set PMID:23832094
- YPL197C: null, homozygous diploid, systematic mutation set PMID:23832094
- YPL205C: null, homozygous diploid, systematic mutation set PMID:23832094
- YPL216W: null, homozygous diploid, systematic mutation set PMID:23832094
- YPL245W: null, homozygous diploid, systematic mutation set PMID:23832094
- YPL247C: null, homozygous diploid, systematic mutation set PMID:23832094
- YPR003C: null, homozygous diploid, systematic mutation set PMID:23832094
- YPR099C: null, homozygous diploid, systematic mutation set PMID:23832094
- YRR1: null, homozygous diploid, systematic mutation set PMID:23832094
- YTA7: null, homozygous diploid, systematic mutation set PMID:23832094
- YVH1: null, homozygous diploid, systematic mutation set PMID:23832094
- ZAP1: null, homozygous diploid, systematic mutation set PMID:23832094
